Organism: Mus musculus
Source: Mouse Genome Informatics, Mammalian Phenotype annotations of single-gene genotypes

Genes whose perturbation gives this phenotype (18):
- Hsd17b1 (hydroxysteroid (17-beta) dehydrogenase 1): Hsd17b1<tm1(KOMP)Vlcg>/Hsd17b1<tm1(KOMP)Vlcg> PMID:26018678
- Cga (glycoprotein hormones, alpha subunit): Cga<tm1Sac>/Cga<tm1Sac> PMID:7544315
- Cdkn1b (cyclin dependent kinase inhibitor 1B): Cdkn1b<tm1Ako>/Cdkn1b<tm1Ako> PMID:8646780
- Efna5 (ephrin A5): Efna5<tm1Ddmo>/Efna5<tm1Ddmo> PMID:26672804
- Magel2 (MAGE family member L2): Magel2<tm1Stw>/Magel2<+> PMID:19172181
- Fzd4 (frizzled class receptor 4): Fzd4<tm1Nat>/Fzd4<tm1Nat> PMID:16093361
- Cdk4 (cyclin dependent kinase 4): Cdk4<tm1Kiyo>/Cdk4<tm1Kiyo> PMID:10490638; Cdk4<tm1Bbd>/Cdk4<tm1Bbd> PMID:10319860
- Nr2c2 (nuclear receptor subfamily 2, group C, member 2): Nr2c2<tm1Chc>/Nr2c2<tm1Chc> PMID:18174360
- Galt (galactose-1-phosphate uridyl transferase): Galt<Gt(E285B04)Wrst>/Galt<Gt(E285B04)Wrst> PMID:24549051
- Ptgs1 (prostaglandin-endoperoxide synthase 1): Ptgs1<tm1Unc>/Ptgs1<tm1Unc> PMID:9751758
- Ybx2 (Y box protein 2): Ybx2<tm1Nbh>/Ybx2<tm1Nbh> PMID:15824319
- Gabrb1 (gamma-aminobutyric acid type A receptor subunit beta 1): Gabrb1<m1Qnma>/Gabrb1<+> PMID:24281383; Gabrb1<m2Qnma>/Gabrb1<+> PMID:24281383
- Nr1h3 (nuclear receptor subfamily 1, group H, member 3): Nr1h3<tm1Djm>/Nr1h3<tm1Djm> PMID:19325005
- Ptgs2 (prostaglandin-endoperoxide synthase 2): Ptgs2<tm1Unc>/Ptgs2<tm1Unc> PMID:10342859
- Nupr1 (nuclear protein transcription regulator 1): Nupr1<tm1Jlio>/Nupr1<tm1Jlio> PMID:18495683
- Hpgd (hydroxyprostaglandin dehydrogenase 15 (NAD)): Hpgd<tm1Ljm>/Hpgd<tm1Ljm> PMID:17872381
- Irs2 (insulin receptor substrate 2): Irs2<tm1.1With>/Irs2<tm1.1With> PMID:17329594
- Gja4 (gap junction protein, alpha 4): Gja4<tm1Paul>/Gja4<tm1Paul> PMID:9020357

Further genes annotated to more specific terms (91):
Ccs Prokr2 Adrm1 Mir505 Esr2 Mlh1 Cacna2d2 Abhd2 Aqp4 Gja1 Tac2 Lrrc8a Grem2 Nhlh2 Akt2 Fmr1 Fancc Ggt1 Cyp27b1 Fshb Gas2 Fancl Arid5b Gnrhr Egr1
Mirc33 Nos3 Fshr Npc1 Ptger2 Il33 Vgf Sod1 Ghr Apc Cdk2 Ddr2 Sgpl1 Csf1 Lep Six6 Cebpb Ntmt1 Lhcgr Afp Acsl4 Oas1d Slx4 Ubb Cpeb3
Tnfaip3 Pcyt1b Pgr Zc3hc1 Olfm1 Nos1 Hsf2 Cyp19a1 Tiparp Npr2 Acvr2a Tgfbr3l Wdr11 Gdf9 Crtc1 Mark2 Hfm1 Camk4 Lepr Sirt1 Tmco1 Cacnb4 Chst8 Cftr Star
tb Aqp8 Rad51c Prop1 Edn2 Herc2 Clpp Lats1 Cyp11b1 Kiss1r Prkaa1 Ewsr1 Lhb Esr1 Ahr Kiss1

Phenotype: abnormal corpus luteum morphology
any structural anomaly of the yellow endocrine body formed in the ovary after follicle rupture
Identifier: MP:0002679
Parent terms: is a abnormal ovary morphology
Child terms with annotated genes: absent corpus luteum (58); decreased corpora lutea number (34); increased corpora lutea number (7)
